Organism: Homo sapiens
Source: miEAA, GO Annotations mature

microRNAs (1):
- hsa-let-7b-5p

microRNA set: negative regulation of macrophage apoptotic process (GO:2000110)
